Organism: Homo sapiens
Source: miEAA, miRTarBase mature

microRNAs (11):
- hsa-let-7f-2-3p
- hsa-miR-101-3p
- hsa-miR-1185-1-3p
- hsa-miR-1185-2-3p
- hsa-miR-1243
- hsa-miR-144-3p
- hsa-miR-3654
- hsa-miR-4716-5p
- hsa-miR-499a-3p
- hsa-miR-499b-3p
- hsa-miR-7151-5p

microRNA set: DCAF12L2
